GOBP_NUCLEOTIDE_TRANSMEMBRANE_TRANSPORT
Mus musculus, MSigDB 2026.2.Mm, GO biological process

nucleotide transmembrane transport

Exact source: GO:1901679

Members (26):
Abcc4, Abcc5, Adcy10, Lrrc8a, Lrrc8b, Lrrc8c, Lrrc8e, Shoc2, Slc17a9, Slc19a1, Slc25a17, Slc25a23, Slc25a24, Slc25a31, Slc25a32, Slc25a33, Slc25a36, Slc25a4, Slc25a41, Slc25a47, Slc25a5, Slc25a51, Slc25a53, Slc35b2, Slc35b3,
Slc46a2
